Organism: Homo sapiens
Source: Harmonizome dataset GeneRIF Biological Term Annotations
Set type: biological term
Association: gene-biological term associations from literature-supported statements describing functions of genes
Measurement: association by literature curation

Genes (29):
ADAM17, ATP2C1, BCR, CDSN, DES, DSC2, DSG1, DSG2, DSG3, DSP, EGF, EGFR, JAM3, JUP, LGALS3, LMNA, MAL, MIR200A, MIR200B, MIR200C, MIR205, PKP1, PKP2, PKP3, PRKCA,
RHOA, SFN, SPINK5, TMEM43

Gene set: desmosomal
